# antibacterial innate immune response

Organism: Canis lupus familiaris
Source: Gene Ontology annotations
Aspect: biological process
Evidence codes: IBA biological aspect of ancestor; IEA electronic annotation; ISS sequence or structural similarity

An defense response against a bacteria mediated through an innate immune response. An innate immune response is mediated by germline encoded components that directly recognize components of potential pathogens.

Genes annotated directly (3):
- DEFB136 (defensin beta 136): involved in, IBA; IEA
- IL33 (interleukin 33): involved in, IBA
- UMOD (uromodulin): involved in, ISS

Genes annotated directly: involved in, IEA (7):
- EPX (eosinophil peroxidase)
- NOD2 (nucleotide binding oligomerization domain containing 2)
- RASGRP4 (RAS guanyl releasing protein 4)
- ROMO1 (reactive oxygen species modulator 1)
- SLC15A2 (solute carrier family 15 member 2)
- TFEB (transcription factor EB)
- TLR2 (toll like receptor 2)

Identifier: GO:0140367
Parent terms: is a defense response to bacterium; is a innate immune response
